Organism: Mus musculus
Source: Enrichr library MGI Mammalian Phenotype Level 4 2024
Set type: genes associated with a phenotype
Resource: http://www.informatics.jax.org/

Genes (48):
Adad2, Adipor2, Ahr, Akt1, Bad, Baz1a, Bcl2l2, Boll, Bsg, Ccna1, Ccne2, Cd59a, Cdkn2d, Cks2, Cnot7, Creb3l4, Crem, Cul4a, Cyp19a1, Dazap1, Elmo1, Fndc3a, Gal3st1, Gamt, Gmcl1,
Hadh, Hip1, Hmgb2, Ing2, Insl3, Kpna6, Mir202, Nr2c2, Oca2, Orai1, Pafah1b2, Psme4, Rfx2, Scmh1, Scml2, Sgpl1, Sirt1, Sox30, Stx2, Tas1r1, Tbpl1, Tcfl5, Zfp628

Gene list: Multinucleated Giant Male Germ Cells MP:0020550
